Glycolysis
Mus musculus, SMPDB, Enrichment Map gene sets

Identifier: SMP0063478
Note: members projected from human orthologs

Genes (14):
- Aldob (aldolase B, fructose-bisphosphate)
- Bpgm (2,3-bisphosphoglycerate mutase)
- Eno1b (enolase 1B, retrotransposed)
- G6pc3 (glucose 6 phosphatase, catalytic, 3)
- Galm (galactose mutarotase)
- Gapdhs (glyceraldehyde-3-phosphate dehydrogenase, spermatogenic)
- Gpi1 (glucose-6-phosphate isomerase 1)
- Hk1 (hexokinase 1)
- Pfkp (phosphofructokinase, platelet)
- Pgam1 (phosphoglycerate mutase 1)
- Pgk2 (phosphoglycerate kinase 2)
- Pkm (pyruvate kinase, muscle)
- Slc2a13 (solute carrier family 2 (facilitated glucose transporter), member 13)
- Tpi1 (triosephosphate isomerase 1)
